Organism: Homo sapiens
Source: miEAA, miRTarBase mature

microRNAs (2):
hsa-miR-1-3p hsa-miR-218-5p

microRNA set: ABHD11
